Relations of Homo sapiens LETM2 in MSigDB transcription factor motif sets, through Pathway Commons

LETM2 has its expression controlled by ATF2; CREB1; E4F1; LEF1; PCBP1; POU2F1; STAT4; STAT5A.